# P02721 ATP synthesis

Organism: Mus musculus
Source: miEAA, miRWalk Pathways mature

microRNAs (1):
- mmu-miR-425-5p
